Organism: Homo sapiens
Source: Rat Genome Database disease ontology annotations
Evidence codes: IAGP association of genotype and phenotype

Genes annotated directly (1):
- ZNF513 (zinc finger protein 513): IAGP from ClinVar; IAGP from OMIM; IAGP from ClinVar PMID:20227676; 2 more

Disease: retinitis pigmentosa 58
A retinitis pigmentosa that has material basis in mutation in the ZNF513 gene on chromosome 2p23.
Identifier: DOID:0110362
Synonyms: RP58; ZNF513-RELATED CONDITION
Parent terms: is a retinitis pigmentosa
